Organism: Schizosaccharomyces pombe
Source: PomBase single-locus phenotype annotations (part 1 of 3)

Genes whose perturbation gives this phenotype (1297):
- aat1 (amino acid permease): aat1delta (deletion, cell growth assay) PMID:37787768
- abc1: abc1delta (deletion, cell growth assay) PMID:37787768
- abo1: abo1delta (deletion, cell growth assay) PMID:37787768
- abp2: abp2delta (deletion, cell viability assay) PMID:34984977; abp2delta (deletion, cell growth assay) PMID:37787768
- acl1: acl1delta (deletion, cell growth assay) PMID:37787768
- acp1: acp1delta (deletion, cell growth assay) PMID:37787768
- ade10: ade10delta (deletion, cell growth assay) PMID:37787768
- ade2: ade2delta (deletion, cell growth assay) PMID:37787768
- ade4: ade4delta (deletion, cell growth assay) PMID:37787768
- ade5: ade5delta (deletion, cell growth assay) PMID:37787768
- ade7: ade7delta (deletion, cell growth assay) PMID:37787768
- adg1: adg1delta (deletion, cell growth assay) PMID:37787768
- adh1: adh1delta (deletion, cell growth assay) PMID:37787768
- adn2: adn2delta (deletion, cell growth assay) PMID:37787768
- agl1: agl1delta (deletion, cell growth assay) PMID:37787768
- agn1: agn1delta (deletion, cell growth assay) PMID:37787768
- ago1: ago1delta (deletion, cell growth assay) PMID:37787768
- aim21: aim21delta (deletion, cell growth assay) PMID:37787768
- aim22: aim22delta (deletion, cell growth assay) PMID:37787768
- ain1: ain1delta (deletion, cell growth assay) PMID:37787768
- air1: air1delta (deletion, cell growth assay) PMID:37787768
- akr7 (pyridoxal reductase): akr7delta (deletion, cell growth assay) PMID:37787768
- ale1: ale1delta (deletion, cell growth assay) PMID:37787768
- alg12: alg12delta (deletion, cell growth assay) PMID:37787768
- alg14: alg14delta (deletion, cell growth assay) PMID:37787768
- alg3: alg3delta (deletion, cell growth assay) PMID:37787768
- alg5: alg5delta (deletion, cell growth assay) PMID:37787768
- alg8: alg8delta (deletion, cell growth assay) PMID:37787768
- alg9 (mannosyltransferase complex subunit Alg9): alg9delta (deletion, cell growth assay) PMID:37787768
- alm1: alm1delta (deletion, cell growth assay) PMID:37787768
- alp31 (tubulin-specific chaperone cofactor A Alp31): alp31delta (deletion, cell growth assay) PMID:37787768
- alp7: alp7delta (deletion, cell growth assay) PMID:37787768
- alr1 (alanine racemase Alr1): alr1delta (deletion, cell growth assay) PMID:37787768
- alt1: alt1delta (deletion, cell growth assay) PMID:37787768
- aly3: aly3delta (deletion, cell growth assay) PMID:37787768
- ani1: ani1delta (deletion, cell growth assay) PMID:37787768
- ank1: ank1delta (deletion, cell growth assay) PMID:37787768
- any2: any2delta (deletion, cell growth assay) PMID:37787768
- apc14: apc14delta (deletion, cell growth assay) PMID:37787768
- apl1: apl1delta (deletion, cell growth assay) PMID:37787768
- apl3: apl3delta (deletion, cell growth assay) PMID:37787768
- apl6: apl6delta (deletion, cell growth assay) PMID:37787768
- apm3: apm3delta (deletion, cell growth assay) PMID:37787768
- apn2: apn2delta (deletion, cell growth assay) PMID:37787768
- aps2: aps2delta (deletion, cell growth assay) PMID:37787768
- aps3: aps3delta (deletion, cell growth assay) PMID:37787768
- arb1 (argonaute inhibitor protein 1): arb1delta (deletion, cell growth assay) PMID:37787768
- arb2: arb2delta (deletion, cell growth assay) PMID:37787768
- are2 (acyl-coA-sterol acyltransferase Are2): are2delta (deletion, cell growth assay) PMID:37787768
- arf6 (ADP-ribosylation factor-like protein Arf6): arf6delta (deletion, cell growth assay) PMID:37787768
- arg1: arg1delta (deletion, cell growth assay) PMID:37787768
- arg11: arg11delta (deletion, cell growth assay) PMID:37787768
- arg41: arg41delta (deletion, cell growth assay) PMID:37787768
- arg5: arg5delta (deletion, cell growth assay) PMID:37787768
- arg6: arg6delta (deletion, cell growth assay) PMID:37787768
- arp10: arp10delta (deletion, cell growth assay) PMID:37787768
- arp5: arp5delta (deletion, cell growth assay) PMID:37787768
- asc1 (methionyl and glutamyl-tRNA synthetase cofactor): asc1delta (deletion, cell growth assay) PMID:37787768
- ase1: ase1delta (deletion, cell growth assay) PMID:37787768
- ash2: ash2delta (deletion, cell growth assay) PMID:37787768
- asl1: asl1delta (deletion, cell growth assay) PMID:37787768
- asn2: asn2delta (deletion, cell growth assay) PMID:37787768
- asp1: asp1delta (deletion, cell growth assay) PMID:37787768
- atb2: atb2delta (deletion, cell growth assay) PMID:37787768
- atd1: atd1delta (deletion, cell growth assay) PMID:37787768
- atf1: atf1delta (deletion, cell growth assay) PMID:37787768
- atf21: atf21delta (deletion, cell growth assay) PMID:37787768
- atg1: atg1delta (deletion, cell growth assay) PMID:37787768
- atg11: atg11delta (deletion, cell growth assay) PMID:37787768
- atg13: atg13delta (deletion, cell growth assay) PMID:37787768
- atg17: atg17delta (deletion, cell growth assay) PMID:37787768
- atg1801: atg1801delta (deletion, cell growth assay) PMID:37787768
- atg24 (autophagy associated protein Atg24): atg24delta (deletion, cell growth assay) PMID:37787768
- atg7: atg7delta (deletion, cell growth assay) PMID:37787768
- ath1: ath1delta (deletion, cell growth assay) PMID:37787768
- atp10: atp10delta (deletion, cell growth assay) PMID:37787768
- atp12: atp12delta (deletion, cell growth assay) PMID:37787768
- atp15: atp15delta (deletion, cell growth assay) PMID:37787768
- atp17: atp17delta (deletion, cell growth assay) PMID:37787768
- atp25 (ATP synthase complex assembly protein atp25): atp25delta (deletion, cell growth assay) PMID:37787768
- atp3: atp3delta (deletion, cell growth assay) PMID:37787768
- atp4: atp4delta (deletion, cell growth assay) PMID:37787768
- atp7: atp7delta (deletion, cell growth assay) PMID:37787768
- ats1: ats1delta (deletion, cell growth assay) PMID:37787768
- aut12: mon1delta (deletion, cell growth assay) PMID:37787768
- ayr1: ayr1delta (deletion, cell growth assay) PMID:37787768
- bch1: bch1delta (deletion, cell growth assay) PMID:37787768
- bdf2: bdf2delta (deletion, cell growth assay) PMID:37787768
- bfr1: bfr1delta (deletion, cell growth assay) PMID:37787768
- bgl2: bgl2delta (deletion, cell growth assay) PMID:37787768
- bhd1 (folliculin bhd1): bhd1delta (deletion, cell growth assay) PMID:37787768
- bit61: bit61delta (deletion, cell growth assay) PMID:37787768
- bot1: bot1delta (deletion, cell growth assay) PMID:37787768
- bqt3: bqt3delta (deletion, cell growth assay) PMID:37787768
- bqt4: bqt4delta (deletion, cell growth assay) PMID:37787768
- bro1 (vacuolar protein-sorting protein): bro1delta (deletion, cell growth assay) PMID:37787768
- bst1: bst1delta (deletion, cell growth assay) PMID:37787768
- btb2: btb2delta (deletion, cell growth assay) PMID:37787768
- bud23: bud23delta (deletion, cell growth assay) PMID:37787768
- bun62: bun62delta (deletion, cell growth assay) PMID:37787768
- but1: but1delta (deletion, cell growth assay) PMID:37787768
- bxi1: bxi1delta (deletion, cell growth assay) PMID:37787768
- byr3: byr3delta (deletion, cell growth assay) PMID:37787768
- bzz1: bzz1delta (deletion, cell growth assay) PMID:37787768
- caa1: caa1delta (deletion, cell growth assay) PMID:37787768
- caf1: caf1delta (deletion, cell growth assay) PMID:37787768
- caf16: caf16delta (deletion, cell growth assay) PMID:37787768
- cap1: cap1delta (deletion, cell growth assay) PMID:37787768
- cat1: cat1delta (deletion, cell growth assay) PMID:37787768
- cay1 (cactin): cay1delta (deletion, cell growth assay) PMID:37787768
- cbc3: cbc3delta (deletion, cell growth assay) PMID:37787768
- cbs2: cbs2delta (deletion, cell growth assay) PMID:37787768
- cch1: cch1delta (deletion, cell growth assay) PMID:37787768
- ccp1: ccp1delta (deletion, cell growth assay) PMID:37787768
- ccq1: ccq1delta (deletion, cell growth assay) PMID:37787768
- ccs1: ccs1delta (deletion, cell growth assay) PMID:37787768
- cdm1: cdm1delta (deletion, cell growth assay) PMID:37787768
- cdr1: cdr1delta (deletion, cell growth assay) PMID:37787768
- cdr2: cdr2delta (deletion, cell growth assay) PMID:15821139
- cdt2: cdt2delta (deletion, cell growth assay) PMID:37787768
- cek1: cek1delta (deletion, cell growth assay) PMID:37787768
- cfh1: cfh1delta (deletion, cell growth assay) PMID:37787768
- cfh2: cfh2delta (deletion, cell growth assay) PMID:37787768
- cfr1 (CHS5-like protein Cfr1): cfr1delta (deletion, cell growth assay) PMID:37787768
- cgs2: cgs2delta (deletion, cell growth assay) PMID:37787768
- chp1: chp1delta (deletion, cell growth assay) PMID:37787768
- chr4: chr4delta (deletion, cell growth assay) PMID:37787768
- chs2: chs2delta (deletion, cell growth assay) PMID:37787768
- cid11: cid11delta (deletion, cell growth assay) PMID:37787768
- cid12: cid12delta (deletion, cell growth assay) PMID:37787768
- cid14: cid14delta (deletion, cell growth assay) PMID:37787768
- cif1: cif1delta (deletion, cell growth assay) PMID:37787768
- cis4: cis4delta (deletion, cell growth assay) PMID:37787768
- cit1: cit1delta (deletion, cell growth assay) PMID:37787768
- ckb2: ckb2delta (deletion, cell growth assay) PMID:37787768
- cki2: cki2delta (deletion, cell growth assay) PMID:37787768
- ckk2: ckk2delta (deletion, cell growth assay) PMID:37787768
- clg1: clg1delta (deletion, cell growth assay) PMID:34984977; clg1delta (deletion, cell growth assay) PMID:37787768
- clr4: clr4delta (deletion, cell growth assay) PMID:37787768
- clu1: clu1delta (deletion, cell growth assay) PMID:37787768
- cmb1: cmb1delta (deletion, cell growth assay) PMID:37787768
- cmp7: cmp7delta (deletion, cell growth assay) PMID:37787768
- cmr2: cmr2delta (deletion, cell growth assay) PMID:34984977
- cms1: cms1delta (deletion, cell growth assay) PMID:37787768
- cmt1: cmt1delta (deletion, cell growth assay) PMID:37787768
- coa2: coa2delta (deletion, cell growth assay) PMID:37787768
- coa3: coa3delta (deletion, cell growth assay) PMID:37787768
- coq11: coq11delta (deletion, cell growth assay) PMID:37787768
- coq6: coq6delta (deletion, cell growth assay) PMID:37787768
- coq9: coq9delta (deletion, cell growth assay) PMID:37787768
- cor1: cor1delta (deletion, cell growth assay) PMID:37787768
- cox4: cox4delta (deletion, cell growth assay) PMID:37787768
- cox6: cox6delta (deletion, cell growth assay) PMID:37787768
- cox9: cox9delta (deletion, cell growth assay) PMID:37787768
- coy1: coy1delta (deletion, cell growth assay) PMID:37787768
- cpn1: cpn1delta (deletion, cell growth assay) PMID:37787768
- cps1: cps1delta (deletion, cell growth assay) PMID:37787768
- cqd1: cqd1delta (deletion, cell viability assay) PMID:34984977; cqd1delta (deletion, cell growth assay) PMID:37787768
- crr1: crr1delta (deletion, cell growth assay) PMID:37787768
- csc3: csc3delta (deletion, cell growth assay) PMID:37787768
- csc4: csc4delta (deletion, cell growth assay) PMID:37787768
- csi1: csi1delta (deletion, cell growth assay) PMID:37787768
- csn2: csn2delta (deletion, cell growth assay) PMID:37787768
- css1: css1delta (deletion, cell growth assay) PMID:37787768
- csx1: csx1delta (deletion, cell growth assay) PMID:37787768
- cta3: cta3delta (deletion, cell growth assay) PMID:37787768
- cta4: cta4delta (deletion, cell growth assay) PMID:37787768
- cta5: cta5delta (deletion, cell growth assay) PMID:37787768
- ctf8: ctf8delta (deletion, cell growth assay) PMID:37787768
- cti1: cti1delta (deletion, cell growth assay) PMID:37787768
- ctp1: ctp1delta (deletion, cell growth assay) PMID:37787768
- ctr1: ctr1delta (deletion, cell growth assay) PMID:37787768
- ctr5: ctr5delta (deletion, cell growth assay) PMID:37787768
- cts2: cts2delta (deletion, cell growth assay) PMID:37787768
- ctu1: ctu1delta (deletion, cell growth assay) PMID:37787768
- ctu2 (cytosolic thiouridylase subunit Ctu2): ctu2delta (deletion, cell growth assay) PMID:37787768
- cul3: cul3delta (deletion, cell growth assay) PMID:37787768
- cul4: cul4delta (deletion, cell growth assay) PMID:37787768
- cum1: cum1delta (deletion, cell growth assay) PMID:37787768
- cwf14: cwf14delta (deletion, cell growth assay) PMID:37787768
- cwf18: cwf18delta (deletion, cell growth assay) PMID:37787768
- cwf19: cwf19delta (deletion, cell growth assay) PMID:37787768
- cwf21 (protein Cwf21): cwf21delta (deletion, cell growth assay) PMID:37787768
- cwf29: cwf29delta (deletion, cell growth assay) PMID:37787768
- cxr1: cxr1delta (deletion, cell growth assay) PMID:37787768
- cyc1: cyc1delta (deletion, cell growth assay) PMID:37787768
- cyc3: cyc3delta (deletion, cell growth assay) PMID:37787768
- cyk3: cyk3delta (deletion, cell growth assay) PMID:37787768
- cyp9: cyp9delta (deletion, cell growth assay) PMID:37787768
- cyr1: cyr1delta (deletion, cell growth assay) PMID:37787768
- cys2: cys2delta (deletion, cell growth assay) PMID:37787768
- cyt2: cyt2delta (deletion, cell growth assay) PMID:37787768
- dad2: dad2delta (deletion, cell viability assay) PMID:34984977
- dak1: dak1delta (deletion, cell growth assay) PMID:37787768
- dal1: dal1delta (deletion, cell growth assay) PMID:37787768
- dal51: dal51delta (deletion, cell growth assay) PMID:37787768
- dap1: dap1delta (deletion, cell growth assay) PMID:37787768
- dbl5: dbl5delta (deletion, cell growth assay) PMID:37787768
- dbl6: dbl6delta (deletion, cell growth assay) PMID:37787768
- dbr1: dbr1delta (deletion, cell growth assay) PMID:37787768
- dcc1: dcc1delta (deletion, cell growth assay) PMID:37787768
- dcw1: dcw1delta (deletion, cell growth assay) PMID:37787768
- dep1: dep1delta (deletion, cell growth assay) PMID:37787768
- dfg502: dfg502delta (deletion, cell growth assay) PMID:37787768
- dga1: dga1delta (deletion, cell growth assay) PMID:37787768
- dgc1: dgc1delta (deletion, cell growth assay) PMID:37787768
- dhc1: dhc1delta (deletion, cell growth assay) PMID:37787768
- dhd1: dhd1delta (deletion, cell growth assay) PMID:37787768
- dhm1: dhm1delta (deletion, cell growth assay) PMID:37787768
- dhm2 (protein dhm2): dhm2delta (deletion, cell growth assay) PMID:37787768
- dia4: dia4delta (deletion, cell growth assay) PMID:37787768
- did4: did4delta (deletion, cell growth assay) PMID:37787768
- dip1: dip1delta (deletion, cell growth assay) PMID:37787768
- dip5 (amino acid transporter Dip5): dip5delta (deletion, cell growth assay) PMID:37787768
- dis32: dis32delta (deletion, cell growth assay) PMID:37787768
- dma1: dma1delta (deletion, cell growth assay) PMID:37787768
- dml1: dml1delta (deletion, cell growth assay) PMID:37787768
- dnt1: dnt1delta (deletion, cell growth assay) PMID:37787768
- doa10: doa10delta (deletion, cell growth assay) PMID:37787768
- dom34: dom34delta (deletion, cell growth assay) PMID:37787768
- dop1: dop1delta (deletion, cell growth assay) PMID:37787768
- dpc13 (protein dpc13): dpc13delta (deletion, cell growth assay) PMID:37787768
- dph1: dph1delta (deletion, cell growth assay) PMID:37787768
- dph3: dph3delta (deletion, cell growth assay) PMID:37787768
- dph4 (diphthamide biosynthesis protein Dph4): dph4delta (deletion, cell growth assay) PMID:37787768
- dph5: dph5delta (deletion, cell growth assay) PMID:37787768
- dph6: dph6delta (deletion, cell growth assay) PMID:37787768
- dph7: dph7delta (deletion, cell growth assay) PMID:37787768
- dpp2: dpp2delta (deletion, cell growth assay) PMID:37787768
- dre2: dre2delta (deletion, cell growth assay) PMID:37787768
- dre4: dre4delta (deletion, cell growth assay) PMID:37787768
- dsc1: dsc1delta (deletion, cell growth assay) PMID:37787768
- dsc2: dsc2delta (deletion, cell growth assay) PMID:37787768
- dsc4: dsc4delta (deletion, cell growth assay) PMID:37787768
- dsk1: dsk1delta (deletion, cell growth assay) PMID:15821139
- dus4 (tRNA dihydrouridine synthase Dus4): dus4delta (deletion, cell growth assay) PMID:37787768
- eaf1: eaf1delta (deletion, cell growth assay) PMID:37787768
- eaf6: eaf6delta (deletion, cell growth assay) PMID:37787768
- ebp1: ebp1delta (deletion, cell growth assay) PMID:37787768
- eca39: eca39delta (deletion, cell growth assay) PMID:37787768
- ecm14 (carboxypeptidase): ecm14delta (deletion, cell growth assay) PMID:37787768
- ecm29: ecm29delta (deletion, cell growth assay) PMID:37787768
- ecm33: ecm33delta (deletion, cell growth assay) PMID:37787768
- efc25: efc25delta (deletion, cell growth assay) PMID:37787768
- efm2: efm2delta (deletion, cell growth assay) PMID:37787768
- efr3: efr3delta (deletion, cell growth assay) PMID:37787768
- eft202: eft202delta (deletion, cell growth assay) PMID:37787768
- egd2: egd2delta (deletion, cell growth assay) PMID:37787768
- eis1: eis1delta (deletion, cell growth assay) PMID:37787768
- eki1: eki1delta (deletion, cell growth assay) PMID:37787768
- elc1: elc1delta (deletion, cell growth assay) PMID:37787768
- elf1: elf1delta (deletion, cell growth assay) PMID:37787768
- elg1: elg1delta (deletion, cell growth assay) PMID:37787768
- ell1: ell1delta (deletion, cell growth assay) PMID:37787768
- elp4: elp4delta (deletion, cell growth assay) PMID:37787768
- elp5: elp5delta (deletion, cell growth assay) PMID:37787768
- emc1: emc1delta (deletion, cell growth assay) PMID:37787768
- emc10: emc10delta (deletion, cell growth assay) PMID:37787768
- emc6: emc6delta (deletion, cell growth assay) PMID:37787768
- emp70: emp70delta (deletion, cell growth assay) PMID:37787768
- eng1: eng1delta (deletion, cell growth assay) PMID:37787768
- eno101: eno101delta (deletion, cell growth assay) PMID:37787768
- eno102: eno102delta (deletion, cell growth assay) PMID:37787768
- ent3: ent3delta (deletion, cell growth assay) PMID:37787768
- epe1: epe1delta (deletion, cell growth assay) PMID:37787768
- epr1: epr1delta (deletion, cell growth assay) PMID:37787768
- ept1 (CDP-alcohol phosphatidyltransferase class-I family protein): ept1delta (deletion, cell growth assay) PMID:37787768
- erd2: erd2delta (deletion, cell growth assay) PMID:37787768
- erf2 (palmitoyltransferase Erf2): erf2delta (deletion, cell growth assay) PMID:37787768
- erg28: erg28delta (deletion, cell growth assay) PMID:37787768
- erg32: erg32delta (deletion, cell growth assay) PMID:37787768
- erj5: erj5delta (deletion, cell growth assay) PMID:37787768
- erm1: erm1delta (deletion, cell growth assay) PMID:37787768
- erp2: erp2delta (deletion, cell growth assay) PMID:37787768
- erp5: erp5delta (deletion, cell growth assay) PMID:37787768
- erv14: erv14delta (deletion, cell growth assay) PMID:37787768
- erv2: erv2delta (deletion, cell growth assay) PMID:37787768
- erv29: erv29delta (deletion, cell growth assay) PMID:37787768
- erv41: erv41delta (deletion, cell growth assay) PMID:37787768
- erv46: erv46delta (deletion, cell growth assay) PMID:37787768
- esc1: esc1delta (deletion, cell growth assay) PMID:37787768
- est1: est1delta (deletion, cell growth assay) PMID:37787768
- exg2: exg2delta (deletion, cell growth assay) PMID:37787768
- exo1 (exonuclease I Exo1): exo1delta (deletion, cell growth assay) PMID:37787768
- fab1: fab1delta (deletion, cell growth assay) PMID:37787768
- fap1: fap1delta (deletion, cell growth assay) PMID:37787768
- fap2 (L-saccharopine oxidase): fap2delta (deletion, cell growth assay) PMID:37787768
- fbh1: fbh1delta (deletion, cell growth assay) PMID:37787768
- fep1: fep1delta (deletion, cell growth assay) PMID:37787768
- fft2: fft2delta (deletion, cell growth assay) PMID:37787768
- fic1: fic1delta (deletion, cell growth assay) PMID:37787768
- fig4: fig4delta (deletion, cell growth assay) PMID:37787768
- fin1: fin1delta (deletion, cell growth assay) PMID:37787768
- fio1: fio1delta (deletion, cell growth assay) PMID:37787768
- fip1: fip1delta (deletion, cell growth assay) PMID:37787768
- fis1: fis1delta (deletion, cell growth assay) PMID:37787768
- fkh2: fkh2delta (deletion, cell growth assay) PMID:37787768
- fma1: fma1delta (deletion, cell growth assay) PMID:37787768
- fmd2: fmd2delta (deletion, cell growth assay) PMID:37787768
- fmt1: fmt1delta (deletion, cell growth assay) PMID:37787768
- for3: for3delta (deletion, cell growth assay) PMID:37787768
- fpb26: fbp26delta (deletion, cell growth assay) PMID:37787768
- frp1: frp1delta (deletion, cell growth assay) PMID:37787768
- fsc1: fsc1delta (deletion, cell growth assay) PMID:37787768
- fsv1: fsv1delta (deletion, cell growth assay) PMID:37787768
- fta6: fta6delta (deletion, cell growth assay) PMID:37787768
- ftm5: ftm5delta (deletion, cell growth assay) PMID:37787768
- ftp105: hid1delta (deletion, cell growth assay) PMID:37787768
- fub2: fub2delta (deletion, cell growth assay) PMID:37787768
- fus1: fus1delta (deletion, cell growth assay) PMID:37787768
- gad8: gad8delta (deletion, cell growth assay) PMID:37787768
- gaf1: gaf1delta (deletion, cell growth assay) PMID:37787768
- gal1: gal1delta (deletion, cell growth assay) PMID:37787768
- gal10 (UDP-glucose 4-epimerase/aldose 1-epimerase Gal10): gal10delta (deletion, cell growth assay) PMID:37787768
- gar2: gar2delta (deletion, cell growth assay) PMID:37787768
- gas2: gas2delta (deletion, cell growth assay) PMID:37787768
- gas5: gas5delta (deletion, cell growth assay) PMID:37787768
- gbs1: gbs1delta (deletion, cell growth assay) PMID:37787768
- gcn1: gcn1delta (deletion, cell growth assay) PMID:37787768
- gcn20: gcn20delta (deletion, cell growth assay) PMID:37787768
- gcs1: gcs1delta (deletion, cell growth assay) PMID:37787768
- gda1: gda1delta (deletion, cell growth assay) PMID:37787768
- gdt2: gdt2delta (deletion, cell growth assay) PMID:37787768
- gef3: gef3delta (deletion, cell growth assay) PMID:37787768
- gem1: gem1delta (deletion, cell growth assay) PMID:37787768
- get3 (GET complex ATPase subunit Get3): get3delta (deletion, cell growth assay) PMID:37787768
- gfh1: gfh1delta (deletion, cell growth assay) PMID:37787768
- gga22: gga22delta (deletion, cell growth assay) PMID:37787768
- ght5: ght5delta (deletion, cell growth assay) PMID:37787768
- ght6: ght6delta (deletion, cell growth assay) PMID:37787768
- ght7: ght7delta (deletion, cell growth assay) PMID:37787768
- gid1: gid1delta (deletion, cell growth assay) PMID:37787768
- gid2: gid2delta (deletion, cell growth assay) PMID:37787768
- gid4: gid4delta (deletion, cell growth assay) PMID:37787768
- gid5: gid5delta (deletion, cell growth assay) PMID:37787768
- gid7: gid7delta (deletion, cell growth assay) PMID:37787768
- gid8: gid8delta (deletion, cell growth assay) PMID:37787768
- gir2: gir2delta (deletion, cell growth assay) PMID:37787768
- git3: git3delta (deletion, cell viability assay) PMID:34984977
- glc8: glc8delta (deletion, cell growth assay) PMID:37787768
- gld1: gld1delta (deletion, cell growth assay) PMID:34984977
- glm1: glm1delta (deletion, cell growth assay) PMID:37787768
- gma12: gma12delta (deletion, cell growth assay) PMID:37787768
- gmh2: gmh2delta (deletion, cell growth assay) PMID:37787768
- gmh3: gmh3delta (deletion, cell growth assay) PMID:37787768
- gmh4: gmh4delta (deletion, cell growth assay) PMID:37787768
- gmh6: gmh6delta (deletion, cell growth assay) PMID:37787768
- gon7: gon7delta (deletion, cell growth assay) PMID:37787768
- gor1: gor1delta (deletion, cell growth assay) PMID:37787768
- gor2: gor2delta (deletion, cell growth assay) PMID:37787768
- gos1: gos1delta (deletion, cell growth assay) PMID:37787768
- gpi7: gpi7delta (deletion, cell growth assay) PMID:37787768
- gpp74: gpp74delta (deletion, cell growth assay) PMID:37787768
- gpt1: gpt1delta (deletion, cell growth assay) PMID:37787768
- gpx1: gpx1delta (deletion, cell growth assay) PMID:37787768
- grn1 (GTPase Grn1): grn1delta (deletion, cell growth assay) PMID:37787768
- grx2: grx2delta (deletion, cell growth assay) PMID:37787768
- grx5: grx5delta (deletion, cell growth assay) PMID:37787768
- gsf2: gsf2delta (deletion, cell growth assay) PMID:37787768
- gsk31 (serine/threonine protein kinase Gsk31): gsk31delta (deletion, cell growth assay) PMID:15821139; gsk31delta (deletion, cell growth assay) PMID:37787768
- gst1: gst1delta (deletion, cell growth assay) PMID:37787768
- gst4: gst4delta (deletion, cell growth assay) PMID:37787768
- gto1: gto1delta (deletion, cell growth assay) PMID:37787768
- gtp1: gtp1delta (deletion, cell growth assay) PMID:37787768
- gud1: gud1delta (deletion, cell growth assay) PMID:37787768
- gut2: gut2delta (deletion, cell growth assay) PMID:37787768
- gyp10: gyp10delta (deletion, cell growth assay) PMID:37787768
- gyp3: gyp3delta (deletion, cell viability assay) PMID:34984977
- gyp51: gyp51delta (deletion, cell growth assay) PMID:37787768
- gyp7: gyp7delta (deletion, cell growth assay) PMID:37787768
- hal3: hal3delta (deletion, cell growth assay) PMID:37787768
- hal4: hal4delta (deletion, cell growth assay) PMID:37787768
- hem12: hem12delta (deletion, cell growth assay) PMID:37787768
- hen1: hen1delta (deletion, cell growth assay) PMID:37787768
- hhp1: hhp1delta (deletion, cell growth assay) PMID:37787768
- hhp2: hhp2delta (deletion, cell growth assay) PMID:37787768
- hht1: hht1delta (deletion, cell growth assay) PMID:34984977
- hip3 (histone chaperone Hip3): hip3delta (deletion, cell growth assay) PMID:37787768
- hip4: hip4delta (deletion, cell growth assay) PMID:37787768
- his1: his1delta (deletion, cell growth assay) PMID:37787768
- hmt1: hmt1delta (deletion, cell growth assay) PMID:37787768
- hnt3: hnt3delta (deletion, cell growth assay) PMID:37787768
- hob3: hob3delta (deletion, cell growth assay) PMID:37787768
- hom6: hom6delta (deletion, cell growth assay) PMID:37787768
- hpz2: hpz2delta (deletion, cell growth assay) PMID:37787768
- hrk1: hrk1delta (deletion, cell growth assay) PMID:37787768
- hrp1: hrp1delta (deletion, cell growth assay) PMID:37787768
- hrp3: hrp3delta (deletion, cell growth assay) PMID:37787768
- hrr1: hrr1delta (deletion, cell growth assay) PMID:37787768
- hsp3101: hsp3101delta (deletion, cell growth assay) PMID:37787768
- hst2 (histone deacetylase, Sirtuin family, NAD-dependent Hst2): hst2delta (deletion, cell growth assay) PMID:37787768
- htd2: htd2delta (deletion, cell growth assay) PMID:37787768
- hul5: hul5delta (deletion, cell growth assay) PMID:37787768
- hus5: hus5delta (deletion, cell growth assay) PMID:37787768
- hut1: hut1delta (deletion, cell growth assay) PMID:37787768
- hva22: hva22delta (deletion, cell growth assay) PMID:37787768
- iah1: iah1delta (deletion, cell growth assay) PMID:37787768
- idh1: idh1delta (deletion, cell growth assay) PMID:37787768
- idp1 (isocitrate dehydrogenase Idp1): idp1delta (deletion, cell growth assay) PMID:37787768
- ies4: ies4delta (deletion, cell growth assay) PMID:37787768
- ies6: ies6delta (deletion, cell growth assay) PMID:37787768
- ifh1: crf1delta (deletion, cell growth assay) PMID:37787768
- igo1: igo1delta (deletion, cell growth assay) PMID:37787768
- ilv1: ilv1delta (deletion, cell growth assay) PMID:37787768
- ilv3: ilv3delta (deletion, cell growth assay) PMID:37787768
- ilv5: ilv5delta (deletion, cell growth assay) PMID:37787768
- ime4: ime4delta (deletion, cell growth assay) PMID:37787768
- imp2: imp2delta (deletion, cell growth assay) PMID:37787768
- imt3: imt3delta (deletion, cell growth assay) PMID:37787768
- ins1: ins1delta (deletion, cell growth assay) PMID:37787768
- int6 (translation initiation factor): int6delta (deletion, cell growth assay) PMID:37787768
- ipk1: ipk1delta (deletion, cell growth assay) PMID:37787768
- irc6: irc6delta (deletion, cell growth assay) PMID:37787768
- ire1: ire1delta (deletion, cell growth assay) PMID:37787768
- isn1: isn1delta (deletion, cell growth assay) PMID:37787768
- isp4: isp4delta (deletion, cell growth assay) PMID:37787768
- isp5: isp5delta (deletion, cell growth assay) PMID:37787768
- ist1: ist1delta (deletion, cell growth assay) PMID:37787768
- isu1: isu1delta (deletion, cell growth assay) PMID:37787768
- itt1: itt1delta (deletion, cell growth assay) PMID:37787768
- jac1: jac1delta (deletion, cell growth assay) PMID:37787768
- kap111: kap111delta (deletion, cell growth assay) PMID:37787768
- kap113: kap113delta (deletion, cell growth assay) PMID:37787768
- ker1: ker1delta (deletion, cell growth assay) PMID:37787768
- kex1: kex1delta (deletion, cell growth assay) PMID:37787768
- kin1: kin1delta (deletion, cell growth assay) PMID:37787768; kin1delta (deletion, cell growth assay) PMID:15821139
- knd1: knd1delta (deletion, cell growth assay) PMID:37787768
- knh2: knh2delta (deletion, cell growth assay) PMID:37787768
- knh4: knh4delta (deletion, cell growth assay) PMID:37787768
- kri1: kri1delta (deletion, cell growth assay) PMID:37787768
- ksp1: ksp1delta (deletion, cell growth assay) PMID:15821139; ksp1delta (deletion, cell growth assay) PMID:37787768
- laf2: laf2delta (deletion, cell growth assay) PMID:37787768
- lap2: lap2delta (deletion, cell growth assay) PMID:37787768
- lcb4: lcb4delta (deletion, cell growth assay) PMID:37787768
- lcl3: lcl3delta (deletion, cell growth assay) PMID:37787768
- leu1: leu1delta (deletion, cell growth assay) PMID:37787768
- leu2: leu2delta (deletion, cell growth assay) PMID:37787768
- leu5: leu5delta (deletion, cell growth assay) PMID:37787768
- lig4: lig4delta (deletion, cell growth assay) PMID:37787768
- lip2 (lipoate-protein ligase): lip2delta (deletion, cell growth assay) PMID:37787768
- liz1: liz1delta (deletion, cell growth assay) PMID:37787768
- lkh1: lkh1delta (deletion, cell growth assay) PMID:37787768
- loz1: loz1delta (deletion, cell growth assay) PMID:37787768
- lsb5: lsb5delta (deletion, cell growth assay) PMID:37787768
- lsc1: lsc1delta (deletion, cell growth assay) PMID:37787768
- lsg1: lsg1delta (deletion, cell growth assay) PMID:37787768
- ltc1: ltc1delta (deletion, cell growth assay) PMID:37787768
- ltv1: ltv1delta (deletion, cell growth assay) PMID:37787768
- lys1: lys1delta (deletion, cell growth assay) PMID:37787768
- lys12 (homoisocitrate dehydrogenase Lys12): lys12delta (deletion, cell growth assay) PMID:37787768
- lys3 (saccharopine dehydrogenase Lys3): lys3delta (deletion, cell growth assay) PMID:37787768
- lys4: lys4delta (deletion, cell growth assay) PMID:37787768
- mad1: mad1delta (deletion, cell growth assay) PMID:37787768
- maf1: maf1delta (deletion, cell growth assay) PMID:37787768
- mag1: mag1delta (deletion, cell growth assay) PMID:37787768
- mag2: mag2delta (deletion, cell growth assay) PMID:37787768
- mak2: mak2delta (deletion, cell growth assay) PMID:37787768
- mak3: mak3delta (deletion, cell growth assay) PMID:37787768

Phenotype: sensitive to egtazic acid
A phenotype observed in the vegetative growth phase of the life cycle in which cells show increased sensitivity to egtazic acid. Cells stop growing (and may die) at a concentration of egtazic acid that allows wild type cells to grow.
Identifier: FYPO:0007931
Parent terms: is a increased sensitivity to chemical during vegetative growth
